# uterus

Organism: Drosophila melanogaster
Source: FlyBase phenotype annotations (phenotypic class, or the anatomical structure affected)

Anterior part of the genital chamber (McQueen et al., 2022). It is an ectodermal invagination that is the site of egg fertilization (McQueen et al., 2022). It is connected to the common oviduct anterodorsally and the vagina posteriorly (McQueen et al., 2022). It is surrounded by muscles (McQueen et al., 2022).

Genes whose perturbation gives this phenotype (1):
- Oamb (Octopamine receptor in mushroom bodies): Oamb<unspecified> PMID:19262750

Identifier: FBbt:00004924
Parent terms: is a female-specific anatomical entity; is a multicellular structure; part of genital chamber
